Organism: Mus musculus
Source: CellMarker 2.0
Tissue: Muscle
Condition: normal

Marker genes (3):
- Ccr7 (C-C motif chemokine receptor 7): experiment (PMID 34341534)
- Cst3 (cystatin C): experiment (PMID 34341534)
- Itgax (integrin alpha X): experiment (PMID 32127460)

Cell type: Dendritic cell, Muscle
Cell Ontology: CL:0000451
Papers: Computational reconstruction of the signalling networks surrounding implanted biomaterials from single-cell transcriptomics. Nature biomedical engineering 2021 (PMID 34341534) | Modulation of Monocyte-Driven Myositis in Alphavirus Infection Reveals a Role for CX 3 CR1 + Macrophages in Tissue Repair. mBio 2020 (PMID 32127460)
